Peroxisome
Mus musculus, miEAA, KEGG mature

microRNAs (112):
- mmu-miR-224-5p
- mmu-let-7b-5p
- mmu-miR-339-5p
- mmu-miR-717
- mmu-miR-1197-3p
- mmu-miR-5125
- mmu-miR-10a-5p
- mmu-miR-295-3p
- mmu-miR-511-5p
- mmu-miR-466i-5p
- mmu-miR-376c-3p
- mmu-miR-3085-3p
- mmu-miR-467f
- mmu-miR-466f-3p
- mmu-miR-694
- mmu-miR-3090-3p
- mmu-miR-3087-3p
- mmu-miR-5113
- mmu-miR-1955-5p
- mmu-miR-24-3p
- mmu-miR-129-5p
- mmu-miR-665-3p
- mmu-miR-143-3p
- mmu-miR-290a-5p
- mmu-miR-466l-5p
- mmu-miR-124-3p
- mmu-miR-146a-5p
- mmu-miR-139-5p
- mmu-miR-105
- mmu-miR-17-5p
- mmu-miR-425-5p
- mmu-miR-362-3p
- mmu-miR-509-5p
- mmu-miR-466n-5p
- mmu-miR-26a-5p
- mmu-miR-669e-5p
- mmu-miR-3473c
- mmu-miR-674-5p
- mmu-miR-3102-3p
- mmu-miR-804
- mmu-miR-3089-5p
- mmu-miR-466i-3p
- mmu-miR-669f-3p
- mmu-miR-324-3p
- mmu-miR-3082-5p
- mmu-miR-582-3p
- mmu-miR-3059-5p
- mmu-miR-297a-5p
- mmu-miR-374c-5p
- mmu-miR-181a-5p
- mmu-miR-34b-5p
- mmu-miR-15a-5p
- mmu-miR-345-3p
- mmu-miR-653-5p
- mmu-miR-129-1-3p
- mmu-miR-712-5p
- mmu-miR-1971
- mmu-miR-759
- mmu-miR-669l-5p
- mmu-miR-340-5p
- mmu-miR-369-3p
- mmu-miR-3065-5p
- mmu-miR-302a-3p
- mmu-miR-9-5p
- mmu-miR-136-5p
- mmu-miR-298-5p
- mmu-miR-362-5p
- mmu-miR-129-2-3p
- mmu-miR-1958
- mmu-miR-1912-3p
- mmu-miR-205-5p
- mmu-miR-466g
- mmu-miR-495-3p
- mmu-miR-1896
- mmu-miR-669a-5p
- mmu-miR-5135
- mmu-miR-713
- mmu-miR-1195
- mmu-miR-692
- mmu-miR-19b-3p
- mmu-miR-294-3p
- mmu-miR-302d-3p
- mmu-miR-669f-5p
- mmu-miR-706
- mmu-miR-21a-5p
- mmu-miR-668-3p
- mmu-miR-292a-5p
- mmu-miR-3473d
- mmu-miR-3097-3p
- mmu-miR-30e-5p
- mmu-miR-669p-5p
- mmu-miR-3470b
- mmu-miR-3064-5p
- mmu-miR-3073a-5p
- mmu-miR-1981-5p
- mmu-miR-3110-5p
- mmu-miR-291a-3p
- mmu-miR-329-3p
- mmu-miR-494-3p
- mmu-miR-302b-3p
- mmu-miR-470-5p
- mmu-miR-1192
- mmu-miR-5127
- mmu-miR-150-5p
- mmu-miR-431-5p
- mmu-miR-466k
- mmu-miR-301b-3p
- mmu-miR-501-5p
- mmu-miR-3101-5p
- mmu-miR-541-5p
- mmu-miR-466d-5p
- mmu-miR-10b-5p
